corticotrophin-releasing factor receptor activity
Xenopus tropicalis, Gene Ontology annotations

Combining with the corticotrophin-releasing factor family of ligands, including the urocortins, to initiate a change in cell activity.

Identifier: GO:0015056
Parent terms: is a G protein-coupled receptor activity
Aspect: molecular function
Evidence codes: IBA biological aspect of ancestor

Genes annotated directly (1):
- crhr1.2 (corticotropin releasing hormone receptor 1, gene 2): enables, IBA
